# WP_DICLOFENAC_METABOLIC_PATHWAY

Organism: Homo sapiens
Source: MSigDB 2026.2.Hs, WikiPathways

Diclofenac metabolic pathway

Members (5):
- CYP2B6 (cytochrome P450 family 2 subfamily B member 6)
- CYP2C19 (cytochrome P450 family 2 subfamily C member 19)
- CYP2C8 (cytochrome P450 family 2 subfamily C member 8)
- CYP2C18 (cytochrome P450 family 2 subfamily C member 18)
- CYP2C9 (cytochrome P450 family 2 subfamily C member 9)

Exact source: WP2491
